GO term: L-cystine transmembrane transporter activity
Species: Gallus gallus
Database: Gene Ontology annotations
Description: Enables the transfer of L-cystine from one side of a membrane to the other.
Identifier: GO:0015184
Parent terms: is a sulfur amino acid transmembrane transporter activity; is a L-amino acid transmembrane transporter activity; is a modified amino acid transmembrane transporter activity
Aspect: molecular function
Evidence codes: IBA biological aspect of ancestor; IEA electronic annotation

Genes annotated directly (3):
- SLC7A9 (solute carrier family 7 member 9): enables, IBA; IEA
- CTNS (cystinosin, lysosomal cystine transporter): enables, IBA; IEA
- SLC1A4 (solute carrier family 1 member 4): enables, IEA
